SCN3A
Homo sapiens, Harmonizome dataset Pathway Commons Protein-Protein Interactions

sodium channel, voltage gated, type III alpha subunit. Voltage-gated sodium channels are transmembrane glycoprotein complexes composed of a large alpha subunit with 24 transmembrane domains and one or more regulatory beta subunits. They are responsible for the generation and propagation of action potentials in neurons and muscle. This gene encodes one member of the sodium channel alpha subunit gene family, and is found in a cluster of five alpha subunit genes on chromosome 2. Multiple transcript variants encoding different isoforms have been found for this gene. [provided by RefSeq, Jul 2008] (NCBI Entrez Gene Database, 6328)

Link: http://www.ncbi.nlm.nih.gov/gene/6328
Set type: interacting protein
Association: protein-protein associations from low-throughput or high-throughput protein-protein interaction data
Measurement: association by data aggregation

Genes (121):
ADGRV1 AIMP2 APC ARHGEF17 ARHGEF2 AXIN1 BACH1 BANF1 BBS9 CAMSAP2 CAMSAP3 CCDC77 CCNT1 CDC14A CDC42EP1 CDK17 CELF1 CELF2 CLASP2 CROCC CSNK1A1 CSNK1D CSNK1E CTNNA1 CTNNB1
DIAPH3 DYNLL2 EIF4G2 ELAVL1 ENKD1 ERI2 FAM110B FLII FRG1 FYTTD1 GIPC1 GRIA4 GSK3B H1-4 HERC1 HIRA HLTF HMMR HNRNPF HNRNPH1 HNRNPUL1 HSD17B4 HSP90AA1 HSPA1B HSPB1
IQCB1 IQGAP3 KLHL40 LAGE3 LARS1 LRP1 LRP2 LRP8 LRRFIP2 MAGOH MAP2 MATR3 MSH6 MYBBP1A MYH2 NARF NOL8 OGT OTUD4 PCM1 PCMTD2 PDCD7 PHF5A PIMREG PLEC
PPIH PRKCG PRPF3 PTBP1 PTBP2 PTBP3 PUF60 PUM1 RALY RB1CC1 RBM14 RBM4 RBMS1 RNPC3 RRP36 SACK1D SACK1H SACS SETX SF3A1 SF3B1 SF3B2 SNRNP48 SRRM1 STIP1
SUGP2 SUPT16H TAF15 TARDBP TCF20 TENT4A TEX15 TMEM33 TMTC2 TRIM21 TRIM33 UNC45A UPF1 VIPAS39 VPS33B XIRP1 XPC XRCC5 XRCC6 YWHAH ZMAT5
